Gene list: PMC9279158-41588 2022 1100 MOESM3 ESM.xlsx-Supplementary Table 14-iCMS2 Up
Species: Homo sapiens
Database: Enrichr library Rummagene signatures
Study: PMC9279158
Set type: gene sets mined from supplementary tables of open-access papers
Resource: https://rummagene.com/

Labelled up (303):
CHMP4C ARHGAP45 GNPDA1 PHF20 CPNE1 YWHAB CXCL3 ABRACL BCL2L1 NCBP2L RAB22A TOP1MT PDPK1 NXT1 MPLKIP UBE2C UCKL1 MALSU1 CHCHD7 ATP9A RPUSD1 RBIS MCTS1 ARMC1 FTL
UPF3A ALKBH3 DKC1 NSDHL NCBP2 KPNA3 PROSER1 ZC3H13 POFUT1 CTNNBL1 PQBP1 DIDO1 GTF3A PRPF6 GGH PRAP1 BNIP5 TIMP3 COMMD7 MRPS17 SERPINE2 IFT52 CDK8 PSPH PMEPA1
FARP1 HM13 POLR1F SLC29A1 DPM1 HSD17B10 FERMT1 NEK3 IFITM3 RAB20 LAMP2 AURKA PCIF1 DYNLRB1 STX16 SERINC3 CSE1L SCAND1 SUCLA2 RBM39 RNF113A SLC20A2 C1GALT1C1 DCAF13 NEU1
PDRG1 DPEP1 SPRYD7 RAE1 UTP14A DEFA5 ASCL2 TXNDC9 ANO9 CEBPB TSPAN6 CAPZA2 EDEM2 GLA DDX27 PROX1 NELFCD CSNK2A2 SLC35H1 SINHCAF NDFIP2 GOLGA7 RNASEH2B SMIM26 ATP6V1H
COPS5 ARID3A ARL4A GTF2IRD1 PAN3 CDK4 ATP5F1E TIMM8A MRPS31 ABHD12 NUDT4 GTF2F2 IFITM1 RNF114 RIDA NAA10 FMR1 PFDN4 ZDHHC9 TCF7 SCARB1 RRP9 CXCL2 CDK5RAP1 EEPD1
NIT2 FNTA CYP2W1 NAE1 ARFGAP1 OSBPL2 PRR15 PRSS23 HELZ2 UTP14C UBA2 EXOSC5 SLC3A2 CCDC34 RPIA SNRPB TRPC4AP SLC52A1 EIF6 RNF6 RRS1 AHCY VBP1 DNAJC15 BCAP31
STAU1 ERGIC3 TSC22D1 RP9 RAB5IF PET117 TXLNG RALGAPB BLCAP LAPTM4B UBAC2 PDP1 DNTTIP1 C2 FASTKD4 ARFRP1 RPN2 ESF1 CTSH VMA21 KRT23 CXCL14 GABRE CDC25B NUP42
UTP23 PSMA7 IMMP2L TRIB3 NDRG3 CXCL1 ACOT8 LAS1L AXIN2 FN1 OSER1 SOX4 RPRD1B PTPRO YTHDF1 TOMM34 GPALPP1 CHD6 ZNF503 GPCPD1 UTP4 NAA20 DAB2 FBL GAL
FGGY NFS1 MRPS24 PEX16 ADRM1 TIMM17B SNRPB2 VAPB DNAJC5 CYP2S1 MAPRE1 MRPL13 SLC52A2 ZFAND1 TPX2 RB1CC1 CCL20 DARS1 EIF3H TBC1D4 STK4 PLCB4 GPSM2 PEPD STRAP
SLC38A5 RTF2 LDHB AREG FUNDC2 EREG QPRT IGBP1C CDC16 DDAH2 RNF170 TNNC2 YAE1 EDN1 RNF43 SYS1 NHLRC3 TPD52L2 CTSA COMMD6 MED30 SUPT20H CCT6A ASXL1 EPB41L5
EIF3E CARS2 GID8 MICU2 BOP1 PIGU SLC5A6 MED4 EMD OGFR IPO5 COX19 LCN15 CCDC85B PLIN2 XRN2 RALY PARD6B TP53RK PLTP IGBP1 NKD1 LAGE3 RUBCNL MRGBP
SLC2A8 IRS2 PDPK2P ASPSCR1 PRKDC NKAP PCID2 UCHL3 PLAGL2 NCOA3 HIBADH ATP5F1EP2 LYPLA1 ZMYND8 EIF2S2 NIP7 EPB41L1 AVL9 PGRMC1 CYB5B HUS1 TRAP1 RBMX2 PRELID3B SLC7A6
PAK1IP1 PCMTD2 SPATA13
